Regulator: NFAT5 (nuclear factor of activated T cells 5)
Organism: Homo sapiens
Source: RegNetwork

Targets (21):
- CCL2 (C-C motif chemokine ligand 2)
- CHP1 (calcineurin like EF-hand protein 1)
- CHP2 (calcineurin like EF-hand protein 2)
- CSF2 (colony stimulating factor 2)
- CYP3A7 (cytochrome P450 family 3 subfamily A member 7)
- FOXP3 (forkhead box P3)
- GSK3B (glycogen synthase kinase 3 beta)
- LTB (lymphotoxin beta)
- MAPK11 (mitogen-activated protein kinase 11)
- MAPK12 (mitogen-activated protein kinase 12)
- MAPK13 (mitogen-activated protein kinase 13)
- MAPK14 (mitogen-activated protein kinase 14)
- NFAT5 (nuclear factor of activated T cells 5)
- PPP3CA (protein phosphatase 3 catalytic subunit alpha)
- PPP3CB (protein phosphatase 3 catalytic subunit beta)
- PPP3CC (protein phosphatase 3 catalytic subunit gamma)
- PPP3R1 (protein phosphatase 3 regulatory subunit B, alpha)
- PPP3R2 (protein phosphatase 3 regulatory subunit B, beta)
- PTGS2 (prostaglandin-endoperoxide synthase 2)
- TBC1D4 (TBC1 domain family member 4)
- TNF (tumor necrosis factor)
